pore forming toxin response variant
Caenorhabditis elegans, WormBase phenotype annotations

Animals are not affected to the same degree as control animals under similar conditions of pore forming toxin exposure.

Identifier: WBPhenotype:0002058
Parent terms: is a drug response variant
Child terms with annotated genes: pore forming toxin hypersensitive (130); pore forming toxin resistant (8)

Genes whose perturbation gives this phenotype (4):
- atf-6 (Transcription factor atf-6 homolog): (allele) WBPaper00032255
- pmk-1 (Mitogen-activated protein kinase pmk-1): (allele) WBPaper00032255
- sek-1 (Dual specificity mitogen-activated protein kinase kinase sek-1): (allele) WBPaper00032255
- xbp-1 (X-box-binding protein 1): (allele) WBPaper00032255

Further genes annotated to more specific terms (135):
- acs-1 (Medium-chain acyl-CoA ligase ACSF2, mitochondrial)
- acs-20 (long-chain-fatty-acid--CoA ligase)
- alg-5 (Protein argonaute-2)
- algn-13 (UDP-N-acetylglucosamine transferase subunit ALG13)
- algn-14 (UDP-N-acetylglucosamine transferase subunit ALG14)
- arx-3 (Actin-related protein 2/3 complex subunit)
- arx-5 (putative actin-related protein 2/3 complex subunit 3)
- arx-7 (Actin-related protein 2/3 complex subunit 5)
- atg-18 (Autophagy-related protein 18)
- bath-44 (BTB domain-containing protein)
- bec-1 (Beclin homolog)
- bre-1 (GDP-mannose 4,6 dehydratase 1)
- bre-2 (Beta-1,3-galactosyltransferase bre-2;Hexosyltransferase)
- bre-3 (Beta-1,4-mannosyltransferase bre-3)
- bre-4 (Beta-1,4-N-acetylgalactosaminyltransferase bre-4)
- bre-5 (Beta-1,3-galactosyltransferase bre-5;Hexosyltransferase)
- C16D2.1 (Skp1-related protein)
- C18D11.3 (Fcf2 domain-containing protein)
- cab-1 (Protein cab-1)
- cap-1 (F-actin-capping protein subunit alpha)
- ccr-4 (poly(A)-specific ribonuclease)
- cdk-8 (Cyclin-dependent kinase 8)
- cgp-1 (GTP-binding protein cgp-1;GTP_EFTU_D3 domain-containing protein)
- cgt-3 (Ceramide glucosyltransferase 3)
- cogc-1 (Conserved oligomeric Golgi complex subunit 1)
- col-150 (Nematode cuticle collagen N-terminal domain-containing protein)
- cytb-5.1 (Cytochrome b5)
- dpm-3 (putative dolichol-phosphate mannosyltransferase subunit 3)
- dve-1 (Homeobox protein dve-1)
- egl-8 (1-phosphatidylinositol 4,5-bisphosphate phosphodiesterase;1-phosphatidylinositol 4,5-bisphosphate phosphodiesterase beta egl-8;Phosphoinositide phospholipase C)
- egl-9 (Hypoxia-inducible factor prolyl hydroxylase)
- epg-4 (Ectopic P granules protein 4)
- exoc-8 (Exocyst component Exo84 C-terminal domain-containing protein;PH domain-containing protein)
- fos-1 (Transcription factor fos-1)
- gck-3 (Germinal center kinase 3)
- ger-1 (GDP-L-fucose synthase)
- gpaa-1 (Chitin synthase;GPI transamidase component GAA1;GlycosylPhosphatidylinositol Anchor Attachment 1 homolog)
- herc-1 (HECT domain-containing protein;HECT-type E3 ubiquitin transferase)
- hif-1 (Hypoxia-inducible factor 1;PAS domain-containing protein)
- hipr-1 (Huntington interacting protein related 1)
- hlh-30 (Helix-loop-helix protein 30)
- hpo-10 (SAC3/GANP/THP3 conserved domain-containing protein;SAC3_GANP domain-containing protein)
- hpo-11 (Protein kinase domain-containing protein)
- hpo-12 (Mitochondrial thiamine pyrophosphate carrier)
- hpo-13 (Non-lysosomal glucosylceramidase)
- hpo-15 (Amine oxidase domain-containing protein)
- hpo-18 (ATP synthase subunit epsilon, mitochondrial)
- hpo-19 (NADH-cytochrome b5 reductase)
- hpo-2 (PAN-3 domain-containing protein)
- hpo-25 (DUF281 domain-containing protein)
- hpo-26 (CC domain-containing protein)
- hpo-27 (Maestro heat-like repeat-containing protein family member 1 homolog)
- hpo-28 (Major sperm protein)
- hpo-29 (N-alpha-acetyltransferase 16, NatA auxiliary subunit)
- hpo-30 (Clc-like protein)
- hpo-31 (CCA tRNA nucleotidyltransferase 1, mitochondrial)
- hpo-32 (Remorin_C domain-containing protein)
- hpo-33 (uncharacterized protein)
- hpo-34 (Protein kinase domain-containing protein;ZM domain-containing protein)
- hpo-35 (PB1 domain-containing protein)
- hpo-36 (Fibronectin type-III domain-containing protein)
- hpo-38 (DUF19 domain-containing protein)
- hpo-39 (uncharacterized protein)
- hpo-40 (Hypersensitive to pore-forming toxin protein 40)
- hpo-6 (CUB_2 domain-containing protein)
- hpo-7 (TYR_PHOSPHATASE_2 domain-containing protein)
- hpo-8 (Very-long-chain (3R)-3-hydroxyacyl-CoA dehydratase hpo-8)
- hpo-9 (BTB/POZ domain-containing protein 9)
- ifo-1 (Intermediate Filament Organize)
- ins-19 (INSulin related)
- ins-31 (INSulin related)
- ire-1 (Serine/threonine-protein kinase;non-specific serine/threonine protein kinase)
- jun-1 (BZIP domain-containing protein;Transcription factor jun-1)
- kgb-1 (GLH-binding kinase 1)
- kin-18 (Serine/threonine-protein kinase SULU)
- kqt-3 (Potassium voltage-gated channel subfamily KQT member 1)
- lap-1 (Leucine aminopeptidase 1)
- let-60 (Ras protein let-60)
- lgc-54 (Ligand-Gated ion Channel)
- lgg-1 (Protein lgg-1)
- lgg-2 (Protein lgg;Protein lgg-2)
- lgg-3 (Ubiquitin-like protein atg-12)
- mab-31 (Male abnormal protein mab-31)
- mca-1 (Plasma membrane calcium-transporting ATPase mca-1)
- mdh-1 (Malate dehydrogenase, cytoplasmic)
- mek-1 (Dual specificity mitogen-activated protein kinase kinase mek-1)
- mys-1 (Histone acetyltransferase Tip60 homolog)
- nck-1 (NCK (Non-Catalytic region of tyrosine Kinase) adaptor protein family)
- nhr-127 (Nuclear hormone receptor family member nhr-127)
- nhr-57 (Nuclear hormone receptor family member nhr-57)
- npl-4.1 (Nuclear protein localization protein 4 homolog 1)
- npl-4.2 (Nuclear protein localization protein 4 homolog 2)
- nsy-1 (Mitogen-activated protein kinase kinase kinase nsy-1;mitogen-activated protein kinase kinase kinase)
- ntl-4 (CCR4-NOT transcription complex subunit 4)
- oac-29 (Acyl_transf_3 domain-containing protein)
- obr-1 (Oxysterol-binding protein)
- osr-1 (TPR_REGION domain-containing protein)
- phkg-1 (Protein kinase domain-containing protein;phosphorylase kinase)
- pigk-1 (Putative GPI-anchor transamidase)
- pigs-1 (GPI transamidase component PIG-S)
- pigw-1 (Phosphatidylinositol-glycan biosynthesis class W protein)
- pnk-1 (Pantothenate kinase;pantothenate kinase)
- prx-19 (Putative peroxisomal biogenesis factor 19)
- prx-2 (RING-type E3 ubiquitin transferase (cysteine targeting))
- prx-6 (Peroxisomal ATPase PEX1)
- rab-11.1 (Ras-related protein rab-11.1)
- rab-5 (small monomeric GTPase)
- rhy-1 (Regulator of hypoxia-inducible factor 1)
- scav-4 (SCAVenger receptor (CD36 family) related)
- sec-8 (Exocyst complex component 4)
- shw-3 (BTB domain-containing protein)
- spcs-2 (Signal peptidase complex subunit 2)
- sphk-1 (Sphingosine kinase 1)
- srg-45 (Serpentine receptor class gamma)
- srg-59 (Serpentine receptor class gamma)
- srw-100 (G-protein coupled receptors family 1 profile domain-containing protein)
- srw-43 (G-protein coupled receptors family 1 profile domain-containing protein)
- srw-71 (G-protein coupled receptors family 1 profile domain-containing protein)
- syx-17 (t-SNARE coiled-coil homology domain-containing protein)
- T10C6.7 (F-box domain-containing protein)
- T19E7.24 (ncRNA)
- tat-4 (Phospholipid-transporting ATPase)
- tir-1 (ADP-ribosyl cyclase/cyclic ADP-ribose hydrolase;NAD(+) hydrolase tir-1;Sterile alpha and TIR motif-containing protein 1)
- ttm-1 (Zinc transporter ttm-1)
- ttm-2 (Protein ttm-2)
- ttm-5 (Putative sphingolipid delta(4)-desaturase/C4-monooxygenase)
- unc-43 (Calcium/calmodulin-dependent protein kinase II association-domain domain-containing protein;Calcium/calmodulin-dependent protein kinase type II)
- unc-50 (Protein unc-50)
- vhl-1 (von Hippel-Lindau tumor suppressor homolog)
- vps-20 (Charged multivesicular body protein 6)
- vps-45 (Vacuolar protein sorting-associated protein 45)
- wdr-20 (WD repeat-containing protein 20 homolog;WD_REPEATS_REGION domain-containing protein)
- wip-1 (WH2 domain-containing protein)
- Y41D4B.15 (CUB_2 domain-containing protein)
- ZK809.8 (Cardiac phospholamban)
